platelet maturation
Macaca mulatta, Gene Ontology annotations

A developmental process, independent of morphogenetic (shape) change, that is required for a platelet to attain its fully functional state. A platelet is a non-nucleated disk-shaped cell formed by extrusion from megakaryocytes, found in the blood of all mammals, and mainly involved in blood coagulation.

Identifier: GO:0036345
Parent terms: is a cell maturation
Aspect: biological process
Evidence codes: IEA electronic annotation

Genes annotated directly (1):
- SLFN14 (schlafen family member 14): involved in, IEA
